# Glycerophospholipid biosynthesis

Organism: Homo sapiens
Source: Harmonizome dataset Reactome Pathways 2024
Set type: pathway
Association: protein-pathway associations from curated pathways
Measurement: association by literature curation

Genes (128):
ABHD3 ABHD4 ACHE ACP6 AGK AGPAT1 AGPAT2 AGPAT3 AGPAT4 AGPAT5 ALPI AWAT2 BCHE CDIPT CDS1 CDS2 CEPT1 CHAT CHKA CHKB CHPT1 CPNE1 CPNE3 CPNE6 CPNE7
CRLS1 CSNK2A1 CSNK2A2 CSNK2B DDHD1 DDHD2 DGAT1 DGAT2 DGAT2L6 DUSP23 ETNK1 ETNK2 ETNPPL GNPAT GPAM GPAT2 GPAT3 GPAT4 GPCPD1 GPD1 GPD1L GPD2 HADHA HADHB LCLAT1
LIPH LIPI LPCAT1 LPCAT2 LPCAT3 LPCAT4 LPGAT1 LPIN1 LPIN2 LPIN3 MBOAT1 MBOAT2 MBOAT7 MFSD2A MGLL MIGA1 MIGA2 OSBPL10 OSBPL5 OSBPL8 PCTP PCYT1A PCYT1B PCYT2 PEMT
PGS1 PHOSPHO1 PISD PITPNB PITPNM1 PITPNM2 PITPNM3 PLA1A PLA2G10 PLA2G12A PLA2G15 PLA2G1B PLA2G2A PLA2G2D PLA2G2E PLA2G2F PLA2G3 PLA2G4A PLA2G4B PLA2G4C PLA2G4D PLA2G4E PLA2G4F PLA2G5 PLA2G6
PLA2R1 PLAAT1 PLAAT2 PLAAT3 PLAAT4 PLAAT5 PLB1 PLBD1 PLD1 PLD2 PLD3 PLD4 PLD6 PNPLA2 PNPLA3 PNPLA8 PTDSS1 PTDSS2 SELENOI SLC44A1 SLC44A2 SLC44A3 SLC44A4 SLC44A5 STARD10
STARD7 TAFAZZIN TMEM86B

Link: https://reactome.org/PathwayBrowser/#/R-HSA-1483206
